GO term: sulfur carrier activity
Species: Gallus gallus
Database: Gene Ontology annotations
Description: Covalently binding to sulfur and delivering it to an acceptor molecule.
Identifier: GO:0097163
Parent terms: is a molecular carrier activity
Aspect: molecular function
Evidence codes: IEA electronic annotation

Genes annotated directly (1):
- NFS1 (NFS1, cysteine desulfurase): enables, IEA
